Compound: WAY-627420
Species: Homo sapiens
Database: Probes & Drugs

Targets (4):
- KDM4E (lysine demethylase 4E): biochemical pActivity 4.45
- FTL (ferritin light chain): biochemical pActivity 4.4
- LMNA (lamin A/C): biochemical pActivity 4.45
- AMPC: biochemical pActivity 5.35
